Organism: Homo sapiens
Source: Enrichr library lncHUB lncRNA Co-Expression
Set type: genes whose expression correlates most with the named gene across public RNA-seq samples
Resource: https://amp.pharm.mssm.edu/lnchub/

Genes (100):
ADGRE2, AGO3, AGO4, ANKRD36B, ARID1B, ARL17A, ARL17B, ARRDC5, ATAD5, ATG16L2, ATP8B4, BIN2, BTBD18, C11orf21, CARD8, CCDC200, CCDC62, CCNL1, CD33, CNTRL, CSF3R, DNAH1, DNHD1, DOCK2, EBLN2,
FAM186B, FAM229A, GAB3, GAPT, GOLGA8K, GOLGA8R, HELB, HNRNPH1, HSH2D, INO80D, INPP5D, IRAK3, ITGA4, KANSL1, KMT2A, KMT2D, LINGO3, LRRC37A, LRRC37A2, LRRC37B, MACROH2A1, MIS18BP1, MPHOSPH9, NCKAP1L, NFE2,
NKTR, NPIPB2, NPIPB3, NPIPB4, NPIPB5, NPIPB6, NPIPB8, NPIPB9, NUTM2G, OGT, P2RY8, PARVG, PHIP, PIKFYVE, PNISR, PRSS57, RAB44, RASGRP2, RGL4, RGS18, RPAP2, RSKR, S100PBP, S100Z, SEC31B,
SPDYE1, SPDYE16, SPDYE2, SPDYE21, SPDYE2B, SPDYE5, SPDYE6, SPDYE8, SPDYE9, SPN, TEC, TEX52, TNRC6B, TSPAN32, TSSK3, TSSK4, TUT4, WDFY2, ZMYM6, ZNF169, ZNF207, ZNF445, ZNF70, ZNF808, ZNF852

Set: SSBP3-AS1
